Gene list: H3K79me2_myotube_hg19_1 (part 1 of 2)
Species: Homo sapiens
Database: Harmonizome dataset ENCODE Histone Modification Site Profiles
Set type: histone modification site profile
Association: gene-histone modification site profile associations by modification of histone near gene in cell line
Measurement: histone DNA-binding by ChIP-seq

Genes (4176):
JKAMP, CASC3, SAP30L, PITPNM1, SMPD1, COA5, PRDX4, SF3B4, NKTR, ZNF624, CLPP, SCARNA3, SUPT3H, PABPN1, UBXN8, TSR1, C19orf25, ATP13A2, SDHAF2, CCND3, ZBED8, DMD, RPS27L, TTC12, NSMF,
TUBA1A, ZNF625-ZNF20, ZNF875, GCNA, DTX2, MARCKSL1, MGC15885, MRM3, SNORA30, SUGT1, RNF31, FAH, BDNF-AS, NUCB2, SCMH1, SAP130, ZNF530, TEAD2, BCL3, NFKBIB, TTTY12, KXD1, BCKDHA, RBIS, ZNF583,
PSMD13, GDAP2, RILPL2, SNORD11B, MDH2, MOSPD1, ENDOG, ACP2, MIR19A, CSTB, GTF2F1, HIBCH, UBL7, PLRG1, ZNF790, SEPT5-GP1BB, PEX7, SNORA62, PPP2R2D, CAMK2N1, ENGASE, YAE1, UNG, MIR1322, ZNF45,
CEP83, PDXDC1, SNORA72, FARSA, SKP1, CCDC8, TMEM87B, ZNF808, ZNF823, TTI2, POLR2F, THAP7-AS1, ASF1B, SEC22A, GBP3, GINS1, MRPL38, ESPL1, NAMPT, TYK2, CCT6A, SLC25A22, GPX7, ZNF581, MIR148B,
PRORSD1P, MRPL19, ZSCAN31, LOC100507346, SNORD50A, RBM3, RPS21, ELP5, CAMKMT, DIABLO, CCDC122, LOC100506388, CETN3, TEPSIN, CENPQ, APEH, DDIAS, APOL6, COLGALT1, MIR4312, B3GAT3, GCLC, ECT2, MOB3C, ALG10,
PYDC1, ARMCX5-GPRASP2, MIR25, FLJ30679, SNORA68, PLEKHA4, MIEN1, LACC1, FIS1, CMAHP, ZNF569, SDSL, HACD1, RPL23A, PMF1-BGLAP, TOMM7, ATAD5, PRR25, PPP2R5B, RPS27, BBOF1, STYXL2, IRAK1BP1, TAPBPL, TSC2,
RPS20, HES1, LINC02908, COX10, SAC3D1, FAM161B, CDR2L, NUDCD2, ANKRD1, STARD9, S100PBP, FOXRED1, TTPAL, FAM50B, TMEM42, MORN4, MRPL27, PIGH, MIR671, SNORD6, PCDHGB6, UROD, MIGA1, ZER1, LOC100505658,
LYRM7, HDGFL2, MRPS26, LRRC46, TOM1L1, TASP1, SELENOO, ZNF691, MID1IP1, DECR2, UTP20, ITPR1, SNORD73A, RSAD1, CDPF1, IRAK4, ATP2A1, DDX59, IL17RE, RBMX2, PCED1A, ATP1B4, TLK2, C1RL-AS1, SCAPER,
MIR3193, CARINH, DHPS, ZBTB48, SNAI2, UBE2D4, DGKQ, ZFP1, NUDT19, LPCAT4, NUB1, DUSP8, TAF12, CCN2, PCDHGA10, CARD10, SNORD17, PRR13, GRWD1, CHUK, PSMB5, SNORA7B, FPGT-TNNI3K, ZNRF2P1, MRGBP,
STAU2, MBOAT7, CREG1, LAS1L, EIF2B1, FAM229B, JUP, EOLA2, TMEM268, ALDH9A1, MIR4740, ORC4, EEF1AKMT3, MIR1293, PYROXD2, ABHD11, SLC25A19, ATP5PF, CUTC, DHRS1, SMIM29, DDB2, CCDC142, PFKFB4, MRPL28,
KATNB1, MSH3, AMDHD2, AHI1, MIR99A, SNORD49A, LOC645166, DROSHA, AUNIP, SLC25A43, LOC728752, HEXIM1, XAF1, FOXRED2, NGDN, ZNF567, DEPDC1, SNORA13, RALGAPA2, PCDHGB3, TEX14, GALE, PDCD7, MUSTN1, YY1AP1,
ANGEL1, SLC12A6, SLC25A53, GANAB, LMAN2L, BBLN, TK1, NFKBIL1, TADA2A, SNORA8, CDC6, CDHR2, ZBTB6, CCSAP, NQO1, TOR1A, KMT5C, RNF135, SLC61A1, MIR4690, NPHP1, TRIB3, TUBE1, RNF113A, HEBP2,
SRRD, AGL, RNF26, MARS1, VPS13C, BRD3OS, IL21R, SH3D19, LOC100131691, ZNF252P-AS1, CRYZ, TOP1MT, ZFAND2B, NOMO2, TRMT13, EI24, NIPSNAP2, PPOX, IDNK, EID2B, MIR583, LIN7C, ALKBH6, DBR1, H19,
CTNS, C7orf25, ZNF75A, PPP1R15A, PARP9, ZNF300, EFCAB11, MVB12A, TEN1, ZNF470, PCDHGA7, TRAF6, DNAJB1, KLHL26, ID3, SIRT2, NABP2, ZNF611, SNORA2A, ITGA10, TAMALIN, RANGRF, PCDHGA8, TOB2P1, SHISA4,
TRPC1, MIR589, SETDB1, CCDC120, HINT2, SNORA5B, DDIT3, ENO3, SCARNA16, MMUT, ATP5F1A, FOCAD, CHD3, OXA1L, METTL21A, MCM7, ZNF724, DPH2, SLC12A9, BPNT1, SEC23B, NCOA7, SNORA16A, SLC38A9, DORIP1,
GALNT11, SNORD96A, LTBR, GPT2, TRIM37, SNORA7A, ALDOA, MEN1, HMG20B, KAZALD1, PEX39, LONP1, SRGAP2B, TTC23, COX14, GOLGA1, NKIRAS1, GPR137, PRPSAP2, TUBB3, ROBO4, RFNG, SCARNA2, GNRH1, SNORA33,
ARMCX1, NKX3-2, TMEM9, DGLUCY, SNORA32, NCBP3, EIF2D, RWDD4, ZNF226, MAT2A, EDN1, EIF3D, XTBD1, MIR106B, MUTYH, MIF, SNORD88A, SUOX, CHCHD2, ACOT2, INTS2, MIR4657, TRIM62, HMGN5, PEX12,
MMP19, EDRF1, RTL8C, RCC1, TOMM6, PPIH, AKTIP, PYCR2, COPRS, TOMM34, HLA-H, TRMT1L, MIR4642, FDXACB1, BRCC3, PSMB3, AKR1B1, WDR73, MZF1, TEP1, H1-10-AS1, AGGF1, SMUG1, SYS1, SBDSP1,
VASN, DPH3, GOLM2, WARS2, GINM1, SRPX2, S100A11, OSCP1, GNAS, DHRS11, KPRP, HSPB2, PRPSAP1, ZNF570, SNHG20, GALT, BABAM1, LOXL3, IFIT5, BTBD19, MPHOSPH10, BCL7A, LRRC45, NUP188, BLOC1S5-TXNDC5,
H1-0, GGA3, PBX2, SNORD27, ZFP28, WDR77, SLC3A2, TMEM14A, MIR3656, KIF18A, SNORD11, METTL22, FBXL19-AS1, FBXL16, CLDN20, FAM216A, SLC26A11, ARMC1, ANAPC4, TVP23B, POLR2K, PLIN3, C3orf18, PMEL, BANF1,
SMIM8, ACTR5, TVP23C-CDRT4, CNTROB, ORAI3, GADD45G, TUFM, MSX1, LINC02381, DOP1B, PIMREG, ACAD10, DAZAP2, NTHL1, RMI1, KIAA1755, UPF3B, NUDT15, TMEM250, ZNF433, ACOX3, EXOC7, RABEPK, METAP1D, CIC,
ATG4D, NAXE, C8orf48, RBBP5, GPS1, SNORD38B, SMARCD1, POM121C, MIR125A, EN2, GOLGA3, MGC12916, OR2F2, TTC31, COX6B1, ELOF1, ZNF607, OIP5-AS1, ZNF740, RPS4X, CCT6B, BORCS8-MEF2B, STRIP2, TRNAU1AP, PAFAH2,
PIK3R2, UTP4, SOX8, ZNF613, HNRNPA2B1, THYN1, PHKA2, ADAMTSL4, PWP1, SCLY, MIR4745, EMC10, DHX37, THAP1, TUBB1, UBA6, TXNL4B, MED29, DCAF16, RSPH3, WDR70, RPS2, TRIM16, ARPC4-TTLL3, MIR1304,
ARL6IP4, HS3ST3A1, OSBPL7, ABHD18, APOLD1, ASNS, GPR108, BOLA1, HEXIM2, SIPA1L2, KDM8, MIR3648-1, SERPINB8, BLMH, ANKRD42, SENP2, HSPA13, MRPL32, ZNF234, DTNBP1, QPCTL, GMPPA, CEP76, LAMTOR2, MIPEP,
SAXO6, POLDIP2, SEPHS2, NUP58, SNORD117, OGFOD2, ZNF354C, POM121, MBD5, FGF11, NSMCE2, FAM171A2, WDR3, THEM4, GNL2, IDUA, ZNF697, LIN9, TSACC, SYMPK, ESCO2, PCDHGB2, ZFP90, CCT5, CBR3,
MTERF3, DHTKD1, MRPS11, P3H1, IDH3B, MAGI2-AS3, FKBP4, ANTKMT, NARS2, ZNF132, IRX5, IFT172, PAXX, SPIN3, ANAPC11, ZNF682, GIGYF1, MIR379, C9orf43, RDH11, PLXNB1, NAA38, ZNF544, C1RL, CNTLN,
ZSCAN26, TNNC2, GEMIN2, LOC100134368, LOC100506844, SNORA51, MYMK, NAA80, PRR14, NUP214, TSPYL2, CSTF2, GPKOW, CDK18, ACOX1, BRCA1, SNHG5, FCHSD1, TMEM141, GNG11, RRN3P3, SCNM1, RPUSD2, IFT56, KIF3A,
TAF2, FKBP8, VPS11, RPL36AL, SNORD32A, PHF8, ZNF529, ATP5PO, ZNF397, NOP10, TWIST2, IQCE, BOLA3, H3C4, ALG11, EID1, CUL7, ERCC5, RFFL, MIR330, ZNF614, MRPS9, BORCS5, PPP1R13B, HSPBP1,
EIF1, MRPS15, SH3GLB2, DYNC2LI1, ARMC10, ACAD11, ZNF764, INSR, TMEM101, YEATS4, FZD8, FMR1, COL6A3, NEK3, MIA3, TIMM8A, NFE2L3, GLI4, MYOD1, BAHCC1, RFLNB, ZFP41, SASS6, MYL12B, EVI2A,
ARHGAP1, TXNDC12, PMS2P4, MIR3136, MPPE1, ABCD1, NSUN5, DENR, DESI1, IGF2-AS, GSPT2, ADCY3, ZNF221, BRI3BP, SRSF6, IQCN, MEG3, C10orf88, UQCC6, CLK2, TIMM44, HOXA1, KLHL27, SYNJ2BP-COX16, BRF2,
SERINC4, SPRING1, DCAF13, ZNF714, OPHN1, LIAS, RIDA, EID3, SLC25A5, GTF3C3, ARMCX4, POLI, COX5B, SNORD91B, TAGLN, DOLK, KRTCAP2, ARHGAP28, HAGH, CFL2, BMS1, PIGS, WRAP53, IFITM3, SEC11C,
ETAA1, OTUB1, SHPK, OGFOD1, ZNF331, ZNF487, FBRS, KCTD2, MIR32, ZNF503, EPB41L4A-AS1, NPRL3, BOC, LPAR4, FANCD2, H1-10, RAD1, ASNSD1, ARSA, NSMCE3, IGBP1, CFAP68, ING5, CDC42SE1, MVK,
DAP3, CDC23, PODNL1, RAB11FIP2, UROS, EFNA4, CRELD2, EVA1B, LOC440700, PLPBP, DHRS7B, TBC1D24, TAF4B, RNF214, ARHGAP33, NDUFA7, PPIL3, FSHR, PPP1CA, SHROOM1, METTL1, MRPL52, ZNF845, MTRFR, EMP3,
VPS28, DNAJC24, XKR8, LAMB1, THBD, MLH1, STX4, RPL37A, PDK1, PRELID3A, PSMD3, SNORA81, NIT1, WDR97, POLR3F, RPL14, ADAT1, CREBL2, AATF, CWC15, FABP3, TIMM10, DDX31, LOC653513, RBM42,
AGBL3, PPIEL, MIR708, TMEM92, CLUHP3, TGFB1, ETFRF1, CRNDE, FKBP10, GAS5, PARN, SNORD1B, HSD17B1, TMEM120A, HTT, CEP104, SPICE1, POP7, TMEM192, SNORD49B, GPR21, IFI44, CPSF7, PSMG3, MIRLET7C,
MIR3143, KLHDC8B, ZNF839, HYCC2, THOC5, TIMELESS, ZNF684, PMS1, TAS2R20, MRPL10, PITHD1, GGH, CFAP97D1, ING4, CERCAM, SPR, IFT22, SNORD45C, HSD17B10, SNORD102, CCDC134, CACNA1S, PRDX5, GBP2, FUT4,
GRPEL2, GOLT1B, BBS9, TWNK, MMD, PSMC4, TIMCC, SETMAR, NEK2, ENTPD5, LSM4, MTOR, PDRG1, FHIP2A, TMSB15B, MRPS17, MGST2, H2AC15, AUP1, MSANTD3-TMEFF1, SCCPDH, LOC100268168, HSPBAP1, RNF40, PPP1R3D,
HAUS2, IRF9, ANKRD9, FGFR4, ZNF880, GPX2, CALML4, TSPYL5, SH3TC2, TCTN1, MIR4257, UXT, HYPK, DENND3, ALKBH8, ZGPAT, REL, LSM11, SF3A3, DCP1B, SS18L1, PSENEN, FGFRL1, DLX3, DYNC2I1,
CRYAB, ETFB, DENND10, HARS2, HOTAIRM1, PRKAB2, MIR99B, PRAF2, RPL27, RBM15, SNORA57, DSCC1, SNORD105B, LIPT1, SNHG3, SCARNA11, CEP295, XKR9, L2HGDH, ZWINT, DTX3L, POLR2E, RPP25L, MIR335, CCS,
METTL25, TESK1, TBC1D25, SLC31A1, ZNF205, MIR20A, ARFRP1, TIMM13, TNIK, BTG2, ELP6, ZNF343, CCNQ, DLG4, PDCD2L, QDPR, CAPN1, GOSR1, MTHFSD, RPUSD3, USP54, LTA4H, MIR2116, PSMA7, MIR18A,
COPS7B, TBC1D7, NUP42, TOP2A, EXOSC3, RPL13A, EPM2AIP1, CSDC2, THUMPD1, LOC729506, PEX3, SERPINH1, ALG14, LOC100630918, CWF19L2, CARF, C22orf23, GEMIN5, FHIP2B, EMG1, INPP5B, BCL9, DBT, PGLS, FAM32A,
LEKR1, CSKMT, NARS1, UNC50, RHOB, SNX6, ZSCAN21, TMEM95, RPL28, UTP15, NFATC2IP, WFDC3, DCTPP1, RNF216P1, MAPK12, KCTD11, CCNL1, ULK4, MAK16, ZNF432, CNPY3, FAM218A, TMEM161A, TWF1, CDC42EP2,
DCTN2, YIPF1, AP3M2, SLC25A12, ZSWIM3, SETD7, RGS2, ZNF692, ZNF561, KCTD5, CRLF1, PMF1, FXN, ZNF358, CCDC97, PHLDA3, ZNF850, ZNF2, TUBB4B, ZNF319, SNRPE, EGR3, CHST12, CYCS, PIH1D1,
MED25, ATP7A, INTS1, ZNF155, TAF8, RCN2, PIGY, ST20, PDK2, NEU1, LOC100133091, PSME2, C11orf52, UNKL, ATP6V0A1, TSFM, CEP89, ADAMTS10, H2AC12, BSN, KICS2, PPIE, BRICD5, MIR215, SUPT4H1,
SLC2A6, SNORA17A, GTPBP8, PCNX3, ZNF502, ZNF829, ITPRIPL2, COBLL1, NATD1, BAD, SNORD119, RAB5IF, POLQ, NOL8, TAS1R1, FBXL17, LRWD1, PMM1, CUL9, ELAC2, ZNF454, CASP4, DCTN3, MYDGF, FTL,
ZGRF1, SH2B1, PAF1, RNFT1, SARS2, ZBTB2, GLMP, LOC100506548, CLEC2B, BRIP1, CALR3, FABP5, SIRT3, LINC00339, LINC00273, ZKSCAN4, NOL3, MRI1, MIR4762, DMAC1, BBS7, ERLN, OS9, ZBTB25, LNX2,
CENPP, CST3, EIF2B3, RFC2, TRAPPC11, FKBP1AP1, LARP1B, METTL15, RBM45, GORASP2, ZNF689, MIR301B, CCDC167, BOK, PPP1R7, HTT-AS, MRE11, PMPCB, FUNDC1, ZBTB46, RFTN2, SRA1, SNORD82, MRPL9, RIOX1,
ZNF324, LOC100507462, UGGT2, SH2D6, ADAMTS9-AS2, SNHG32, ISY1-RAB43, LRFN4, ABCC10, HIPK1, RPL35, FLRT3, SNORA6, CENATAC, H2AC6, METTL18, TIPIN, ELF2, UBE2M, CCDC169-SOHLH2, L3MBTL2, H3P6, MIR92B, AARSD1, PPIL6,
NUP205, HEATR6, SPINDOC, LYSMD1, SELENON, SEMA3F, HDLBP, HACL1, ALDH6A1, SKA1, UBE2A, GPRC5A, USP28, SMAD6, CIAO3, TMEM160, FLII, TCP11L1, BBS1, SLC13A3, MBD1, POU3F2, TMEM41A, E2F5, ACAD8,
LYRM2, ARPC4, BTRC, CPS1, BORCS7-ASMT, COQ5, STRA13, MIR3192, TUBA1C, SPAG5-AS1, NEURL1, MCM10, CBX2, SNORD45B, DNAJB2, AGK, ALG3, ZFP69B, ZNF101, RPS13, RPS6KB2, ZNF252P, WDR12, LMLN, RAD54L,
LOC729609, PNRC2, CRBN, VSIR, MIR4730, SCAMP3, LRRC49, GREM1, RBM5, SAMD9, TCEANC, CLIC4, TMEM138, PRKCSH, TMEM170B, RRP7BP, SUMF2, TCEAL9, NEURL2, KCTD4, OPTN, CALCOCO1, NDUFB8, LZIC, MMACHC,
ACACA, FASN, CDCA2, TCEAL8, ACER2, ZNF354B, SLC35A2, SMARCAL1, SLC52A2, SNORD15B, RPAP1, TELO2, PEX11B, DYNLT2, RAD51AP1, ZFAND1, NDUFB4, UTS2R, RBM48, CNNM2, PARPBP, ZNF25, GPR153, MMP17, SLC60A2,
WDR83, SEH1L, BLOC1S4, SNORD58B, NUP88, GEM, MXRA7, TBCB, ANAPC1, DNAJC28, GHITM, PPCS, CYBC1, NEURL4, COX17, DUSP11, EBNA1BP2, GAA, CAPNS1, JAGN1, MIR194-1, PEX1, PDPR, ZNF276, PCDHGA6,
GNAT2, TP53TG1, PPIB, HOXB3, PVR, SIDT2, ZNF57, GPALPP1, MOSPD3, RPL9, C18orf32, LOC441242, CROT, MIR4474, FAM86HP, HLX, NOX5, UTP14A, ARL4C, BNIP1, STX1A, DAPK2, FITM2, URM1, KIAA1614,
DCAF11, TXNDC17, FAN1, SRSF5, SPAG5, RPS10, NEK4, ZNF593, SNHG6, PRPF3, NCAPD3, CHLSN, IL10RB, MIR21, MTCH2, TCIRG1, AGPAT1, TAFA5, RPH3AL, GUSB, ZNF211, NHLRC1, PALM, TMUB2, IFT27,
NUDT12, CNOT11, SYNC, MIDN, TRAIP, RUNDC1, TRAPPC1, MIR1292, GPC2, MRPL58, B9D1, POLD4, TYMSOS, STAG3L4, CHCHD5, STEEP1, NHSL1-AS1, EXOSC6, CPOX, TEX22, PAOX, LOC730668, NAP1L5, MIR550A1, RETREG2,
TTTY16, DDX54, PPP2R3B, PEBP1, GON7, SHMT2, METTL4, EFCAB6, RAB4B-EGLN2, ZNF302, GGT5, MIR4254, SEPSECS, FBXL19, MGAT4B, CCDC32, B3GNT9, DNAJA3, SORD, CRIP2, ZNF610, PDXDC2P-NPIPB14P, DMAC2L, MIR130B, CRAT,
SLC25A4, RSRC1, STUM, GTF2H5, SLC12A2, FLVCR1-DT, PLD6, ARHGAP39, LIN7B, DRC10, DNAJC10, GPR135, ZNF783, ERGIC3, TAF5, HSD3B7, POFUT2, DENND10P1, GSTK1, MIR497HG, DUS3L, SCARNA6, CENPM, BECN1, DVL2,
HMGA1, PPP1R3E, C2orf42, TEDC1, UBALD2, PIP4P1, BRIX1, LRRC39, UQCC2, SRP68, PFDN2, HDDC3, SHCBP1, RGPD8, DUSP19, ALG2, MEIS1, ATP6V1F, LOC81691, ESF1, HTATSF1, SNORA19, ZNF577, CREB1, NPNT,
METTL6, HDAC1, LOC100128531, PSMC3IP, NDRG3, KATNIP, TMEM256, SPIN4, DNPEP, SHC1, ZBTB3, MRPL48, GOLGA2, SPATA33, MIIP, SLC35E4, MAGOH, WDR18, TTC13, PYGL, GUSBP4, NUBPL, BABAM2, NAE1, CEP19,
E2F4, BSDC1, VMA22, C1orf159, COQ6, APPL1, SNHG11, ARL2BP, ARMC7, ACER3, RUSF1, RNF215, ZNF416, KHNYN, GLUD1, CGAS, NUDT21, BSN-DT, SNORA28, GINS4, IGF2BP1, MPV17L2, MIR3162, BAMBI, ARHGEF10L,
TPR, ISLR, TRAPPC2B, ELN, PHB2, MPP1, CDC26, PPT1, SH3BGRL3, MRPL57, NUDT6, PEX5, SGTB, EAF1, MRPL11, CHTF8, ZNF266, ZFP82, ZNF268, RNF123, LOC284009, OAF, CYTH2, CFAP298, DUS1L,
ZSWIM4, CASP6, PPIA, ARL6, FBXW9, MMAA, CLPB, RHOT1, PTOV1, PCBP1, SRCAP, KLHL36, TP53BP2, MIR658, GLT8D2, EIF4A3, LINC00475, DNAAF2, WTIP, KIZ, ZNF862, RBM8A, DNAI7, PTRH1, BTN2A3P,
SLC16A4, NAGPA, TCHP, SIK2, ZNF382, FLJ21408, ORAI2, UBQLN4, MSTO1, DPH6, RARG, CCDC124, MIR938, SWT1, YIPF2, FRS3, CEP131, IMP4, MIR4639, MIR3944, SNORA78, SNORD4A, TMEM203, GTF2H3, OLMALINC,
ZNF814, GOT1, TAF9B, MIR3155B, DNAJB5, RAB40B, SLC17A5, TADA3, PABPC1L, BLM, GABPA, STX17, ECHDC3, HIKESHI, HJV, TMEM67, KIF20B, GSTP1, CCDC107, ASL, POFUT1, NSMCE1, TTLL1, SNORD99, ZNF765,
SNRNP25, ARMC5, ST20-AS1, ZNF556, EFCAB7, MLST8, LCA5L, C5orf34, ADAMTS9, SNORD4B, C19orf48P, EXTL2, MRPS14, CTNNBIP1, LTO1, RPS11, EXD2, HSCB, METTL2A, FAM185A, EIF3K, LOC100652768, LOC440600, DYM, ELK4,
MVD, ELMOD2, SLC35H1, DHFR, TTTY14, UBE2T, HMGCL, FOXA3, SNCG, MRPL50, BTBD2, COX7A2, THG1L, FHDC1, SLC66A3, TBX2, DEF8, ABHD14B, PHC1, TP53INP2, CKS1B, RPP30, SRPRA, PACC1, PRMT3,
NABP1, ANKRD36BP1, ZSCAN9, R3HDM4, PACS2, DENND6B, MEIS2, LIF, LOC100505666, CHCHD7, ACHE, PSEN2, SYDE2, CTSL, NME4, MYL6, PTTG1, PSMC1, ZNF547, DHX34, MIR3180-5, VN1R1, MIR19B1, GLOD4, DPM3,
LOC100499489, KARS1, ATXN7L2, LIMA1, CBY1, MIR3654, EBF1, SUSD1, XYLT2, SRPK3, RBM43, IFT52, AAAS, KCTD18, ASB9P1, CTPS2, BRMS1, H2BC7, ZNF274, CZIB, LRP3, NUCB1, TCAIM, GPAA1, TIPE1,
VPS33B, INSYN2B, TONSL, MOCS2, ZNF333, ZFP64, MIR663B, ITFG2, FAXDC2, CTSC, CCAR1, HPS4, ZBTB1, TTC14, OSGIN1, CDC16, GPAM, MCCC1, SLC2A11, IMPACT, SNORA27, LOC257396, TIMP1, SNORD101, B4GALT2,
RBBP9, IGSF6, SUCLG2, SNORD98, FERRY3, LRRC24, BRSK1, HDAC11, H4C5, OSBPL1A, MCM8, RBBP8, CDKN3, CHMP1B, ALDH4A1, HES6, RPA2, TARBP2, AIF1L, CUTA, TET1, MIR4647, ZNF347, SNORD9, HERC4,
PEX16, POLR2H, MRPS18C, FDXR, ZNF10, LGALS8-AS1, PBLD, SLC25A20, TSEN15, PFN1, CAVIN3, SH3BGRL, SNORD83A, LOC100289561, APEX2, SCP2, INO80B-WBP1, MCM5, ZNF579, TTF2, TTC27, PPP1R13L, DSN1, CDADC1, SLC35G6,
NLRC5, PSMA2, THSD1P1, RPL15, MIR17, SNORD46, MCRS1, CXXC1P1, CLBA1, HPRT1, ARL10, PHPT1, PHETA1, WASH2P, MIRLET7G, DCXR, CROCCP3, TOPBP1, TMT1B, SNORD91A, AURKB, RBKS, R3HCC1, RPL10, FGL2,
KRI1, SNORD139, MIR1234, COPZ1, THNSL1, ALG9, JRKL, HLA-E, KCNMB4, SLC35D4, SNORD21, ASCC1, C4orf46, GEMIN6, PEMT, ARPIN, MRPL16, THOC3, HELQ, MIR3189, PPP6R2, ATP7B, SNTA1, PACRGL, PREB,
P2RX6, ID1, COX7C, NR1D1, MIR564, TPRKB, NMB, CDK2AP2, H3C6, AARS2, DNAJC30, MIR4258, SRSF9, CD109, CORO6, PPRC1, MRPL49, DDHD2, RPL36A-HNRNPH2, GABPB2, ZC3HAV1, GABRE, ZNF566, TRIM45, ATP1A1-AS1,
PKD1, LZTFL1, MIR155HG, OPA3, MRPS2, ANKRD26, PPP1R3C, NUDT2, RCN3, MICOS13, PLEKHH3, AK9, PLAAT3, NOP16, BOLA3-DT, MTMR14, PPM1M, TMEM238, SPSB3, ATG2B, NR2C2AP, MIR4741, SF3A1, PHLDA2, SEC14L1,
RTTN, COG7, ZNF587, PREPL, CA5B, FRK, ZNF517, MON1A, C8orf33, NAT14, DRC9, GBP1, CLCN2, INO80B, MIR4683, LGALS3BP, RHNO1, TMEM107, PAN2, NDUFS8, SEC14L2, PROX1, TRIM21, CHFR, SYVN1,
CCDC150, TRAPPC14, SNORA80B, AQP1, PELP1, ANKRD30BL, PCDH9, DXO, SERPINB1, MST1, BBS12, LIG3, DHX32, DTD2, CFAP57, NOL7, N4BP2, TMEM134, ARGFXP2, WDHD1, NID2, SEPTIN2, COMMD9, POPDC3, TSN,
MIR137, RSRC2, ADI1, GIPC1, PLP2, AP1S2, LUM, SARNP, MBTD1, ANKRD54, EBP, BEST3, C12orf43, RAB34, TMEM50B, HARBI1, CCDC87, TBC1D31, RNF5P1, ZNF879, NALCN, DNAJC27, TCTN3, MIR4784, ATAD3A,
SDCBP2, TTL, FRMD6, PABIR3, ZNF18, XRCC1, IMPA1, ZNF417, SLC30A7, LTBP3, DLST, DNAJC27-AS1, GNE, LIPA, RPS28, RIPK1, CABLES2, NDUFA3, SNHG1, LINC00652, SNX21, ARHGEF6, RPL13AP6, CCDC117, MFSD8,
CFAP61, ISOC2, SFR1, LACTB2, IFITM2, IFT122, MAPK1IP1L, MIER3, NKRF, AFMID, FADS1, CCNK, DZIP3, ATP6V0A2, PHKG2, CYB561A3, CFAP119, RMND5A, FAM174C, H2BC15, ERCC1, MMS22L, NOP56, TXNRD1, NUDT18,
ANKRD39, XYLB, ALAS1, NCAPH, AIP, SNORD104, LOC100270804, SLC4A3, PCSK7, SNHG8, HSPB7, DDI2, VCF2, FBXL13, GTF3C6, SNORD93, EIF1AD, AGO4, TUBB2A, RBAK, IDE, AFG2B, EDF1, COG1, PRIM2,
UTP25, AMZ2, PLBD2, PLEKHG2, YJU2B, TGM2, ICE1, IER2, IFT57, CSTPP1, SUMF1, FBXO3, TIMM50, TRIP10, NMNAT1, MIR4749, TANGO6, ABT1, RPAP2, CBFA2T2, ZNF594, MAP3K12, SSR2, POLR2J3, MIR639,
LPIN3, HAUS7, POLA2, TMEM219, ZNF345, SGCG, PPIC, ZNF671, MFF, MRPS23, EMB, CCDC169, FANCA, SNORD59A, MPI, IDH3G, LOC100379224, DCX, LPAR6, UBXN2B, PKIG, DEMA1, RMND5B, AP4M1, PLOD1
